Organism: Homo sapiens
Source: Harmonizome dataset TISSUES Curated Tissue Protein Expression Evidence Scores
Set type: tissue
Association: protein-tissue associations by integrating evidence from manual literature curation
Measurement: association by literature curation

Genes (2421):
AARS2, AARSD1, ABCA13, ABCA3, ABCA6, ABCD3, ABCF2, ABCG4, ABHD1, ABHD11, ABHD14A, ABHD14B, ABHD3, ABHD6, ABI3BP, ABL1, ACAA2, ACAD9, ACADVL, ACAT2, ACBD6, ACE, ACE2, ACKR1, ACOT2,
ACP5, ACTG1, ACTR3C, ACVR1, ADAM9, ADAMDEC1, ADAMTS12, ADAMTS14, ADAMTS8, ADAMTSL1, ADAP1, ADCY4, ADGRF1, ADGRG3, ADGRL1, ADIPOR1, ADORA3, AFAP1, AFAP1L1, AFP, AFTPH, AGAP11, AGBL2, AGER, AGPAT1,
AGPAT5, AGR3, AGTR2, AHCYL2, AHSA1, AK9, AKAP10, AKAP13, AKAP14, AKAP7, AKAP9, AKIRIN2, AKR1C1, AKR1C2, AKR1C3, AKR1E2, ALAS2, ALCAM, ALDH3B1, ALDH4A1, ALDOA, ALG10, ALG11, ALG13, ALKBH3,
ALKBH4, ALOX15, ALYREF, AMZ2, ANAPC16, ANAPC5, ANGPT1, ANGPT2, ANKFY1, ANKHD1, ANKRD13D, ANKRD49, ANXA1, ANXA10, ANXA5, ANXA8, ANXA8L1, AOC3, AOPEP, AP3M2, AP4B1, APBA3, APBB2, APCDD1L, APEX1,
APEX2, APH1A, APLP2, APOC1, APOC4, APOO, APTX, AQP10, AQP3, AQP4, ARF3, ARF5, ARFGAP3, ARFIP2, ARG2, ARHGAP22, ARHGAP42, ARHGDIA, ARHGEF15, ARID4B, ARL6IP4, ARL6IP5, ARL6IP6, ARPC1A, ARPP21,
ARRB1, ARRB2, ARSG, ARSI, ASB3, ASCL1, ASH1L, ASRGL1, ASTE1, ATAD1, ATAD3A, ATF1, ATF3, ATF4, ATF7IP2, ATG13, ATG3, ATG4D, ATG9A, ATP1B3, ATP23, ATP5F1A, ATP5F1D, ATP5IF1, ATP5MC1,
ATP5MC2, ATP5MG, ATP5MJ, ATP5MK, ATP6V1B1, ATP6V1E1, ATP6V1F, ATP8B2, ATRIP, AURKB, AVP, AVPR1A, AVPR1B, AVPR2, AZIN1, B3GNT9, B4GALT5, B4GALT6, B9D2, BACE1, BAD, BAG1, BAG3, BAIAP2L1, BAK1,
BARX1, BASP1, BATF2, BATF3, BAZ2A, BBOF1, BBS10, BCAP31, BCAR3, BCAS2, BCAT2, BCKDHA, BCKDK, BCL2L1, BCL2L2, BCL3, BDH1, BDKRB1, BDKRB2, BDP1, BFAR, BHMT, BIN3, BIRC5, BLCAP,
BLMH, BMP5, BOD1, BPIFA1, BPIFB1, BPIFB2, BRCC3, BRD9, BRME1, BST1, BUB1, BUD23, BYSL, C12orf57, C14orf119, C14orf93, C18orf32, C19orf33, C19orf47, C1D, C1orf116, C1orf162, C1orf54, C1orf87, C1QBP,
C2CD5, C3AR1, C3orf52, C4BPA, CA12, CA14, CA4, CABLES1, CABP4, CACNA1A, CACNA1B, CACNA1C, CACNA1D, CAD, CALB1, CALCRL, CALD1, CALM1, CALM2, CALM3, CALN1, CAMK2B, CAMK4, CAMKMT, CAMKV,
CAMSAP1, CANT1, CAPN15, CAPNS1, CARS1, CARS2, CASK, CASP6, CASP7, CAST, CAV1, CBFA2T3, CBLL1, CBS, CBX6, CBX8, CC2D1A, CCAR1, CCBE1, CCDC124, CCDC167, CCDC28B, CCDC78, CCKBR, CCL11,
CCL13, CCL18, CCL19, CCL25, CCL26, CCN1, CCN4, CCN5, CCNB1IP1, CCND3, CCNE2, CCNJL, CCNL1, CCNQ, CCRL2, CCSER2, CCT3, CCT5, CCT6A, CD163L1, CD180, CD1B, CD207, CD274, CD276,
CD2BP2, CD300C, CD300E, CD300LF, CD300LG, CD44, CD55, CD63, CD99, CD99L2, CDC34, CDC37L1, CDC42EP2, CDC42EP3, CDC45, CDC50B, CDCA5, CDCA7L, CDCA8, CDH1, CDH16, CDH26, CDIP1, CDK10, CDK5,
CDK5RAP1, CDK5RAP2, CDK7, CDKN1A, CDON, CDS1, CEACAM6, CEACAM8, CELF4, CEND1, CENPBD1P, CENPO, CENPT, CENPW, CEP112, CEP131, CEP152, CEP19, CEP20, CEP72, CEP85L, CEP97, CERS4, CERT1, CES1,
CETN3, CFAP410, CFAP52, CFAP68, CFAP91, CFC1, CFC1B, CFL1, CH25H, CHCHD2, CHCHD6, CHD7, CHD8, CHGB, CHIA, CHKB, CHLSN, CHMP4B, CHPF2, CHRDL1, CHRNA3, CHRND, CHST11, CHST14, CHST15,
CHST6, CHST9, CHTF18, CIMAP3, CIRBP, CISD1, CISH, CKAP4, CKB, CKMT1A, CKMT1B, CKS2, CLCA2, CLCF1, CLCN2, CLCN3, CLDN11, CLDN19, CLDN5, CLEC12A, CLEC3B, CLEC4A, CLEC7A, CLIC2, CLINT1,
CLK2, CLN3, CLN6, CLOCK, CLP1, CLSTN2, CLTA, CLTB, CLXN, CMSS1, CMTM3, CMTR1, CNBP, CNGA4, CNIH3, CNPY3, CNR1, CNTF, COCH, COG1, COL28A1, COL6A5, COL8A1, COLEC11, COLEC12,
COLQ, COMTD1, COPB2, COPRS, COPS3, COPS7B, COQ2, COQ4, COQ5, COQ6, COQ9, CORO1C, COTL1, COX19, COX7A2L, COX7C, CPA3, CPLANE1, CPM, CPVL, CPXM2, CRBN, CREB3L2, CREBRF, CRELD1,
CRELD2, CRIP2, CRIPAK, CRIPTO, CRK, CRLF1, CRLF2, CRMP1, CRYZ, CSAG2, CSAG3, CSGALNACT2, CSK, CSNK1A1, CSNK1E, CSNK2A1, CST7, CSTPP1, CTBP1, CTC1, CTDSPL, CTF1, CTLA4, CTNNA1, CTNNBIP1,
CTPS2, CTSF, CTSH, CUL4A, CUL9, CUTC, CXCL16, CXCL17, CXCL3, CXCL8, CXCR3, CXCR4, CXXC5, CYB561, CYB5R1, CYBC1, CYC1, CYP1B1, CYP20A1, CYP2F1, CYP2W1, CYP4B1, CYP4X1, CYRIB, CYTH2,
DACH2, DAZAP1, DAZAP2, DBF4B, DCAF11, DCAF16, DCAKD, DCANP1, DCBLD2, DCLRE1A, DCLRE1C, DCN, DCTD, DCUN1D1, DCUN1D3, DCXR, DDB1, DDC, DDIT4L, DDR1, DDX1, DDX23, DDX31, DDX39A, DDX59,
DDX6, DECR2, DEDD2, DEFA4, DEFB103A, DEFB103B, DEFB104A, DEFB104B, DEFB106A, DEFB106B, DEFB118, DEFB119, DEFB125, DEFB127, DEGS1, DEUP1, DFFB, DGLUCY, DHDDS, DHPS, DHRS12, DHRS13, DHRS4, DHRS7B, DHRS9,
DHX34, DIAPH1, DICER1, DIMT1, DIO2, DKK2, DLC1, DLGAP5, DLST, DLX5, DMAC1, DMAC2, DMBT1, DNAH1, DNAH10, DNAH11, DNAH3, DNAH5, DNAH6, DNAH7, DNAH8, DNAH9, DNAI4, DNAJA3, DNAJB1,
DNAJB11, DNAJB2, DNAJC11, DNAJC19, DNAJC30, DNAJC7, DNAL4, DNALI1, DNASE2B, DNM1L, DNMT3A, DNTTIP1, DOCK8, DOHH, DOLPP1, DPAGT1, DPEP2, DPT, DPYSL5, DRC3, DRD2, DRG1, DRG2, DSTN, DTNBP1,
DUOX1, DUOXA1, DUSP10, DUSP14, DUSP22, DUSP23, DUSP26, DUT, DYNC2I2, DYNLL2, DYRK4, E2F5, E2F6, E2F8, EBAG9, ECE2, ECHDC3, ECI1, ECSIT, ECT2, EDEM3, EDIL3, EDN3, EDNRA, EDNRB,
EED, EEF1A2, EEF1AKMT3, EEF1D, EEF1G, EEF2KMT, EFCAB6, EFEMP1, EFHB, EFHD1, EFHD2, EFNB2, EGFLAM, EGLN1, EGLN2, EGLN3, EHD2, EI24, EIF1, EIF2B2, EIF2B4, EIF2B5, EIF2S2, EIF3D, EIF3E,
EIF3F, EIF3H, EIF3I, EIF3J, EIF3M, EIF4A1, EIF4A2, EIF4B, EIF6, ELAC2, ELANE, ELF5, ELMO1, ELMOD3, ELOA, ELOVL7, EMC2, EMC7, EMC8, EMCN, EMP2, EMP3, ENO1, ENSA, ENTPD1,
EPB41L3, EPCAM, EPHX2, EPRS1, ERCC1, ERI3, ERP27, ERP29, ESM1, ESS2, ETFDH, ETS1, ETV7, EVL, EXD2, EXD3, EXOC3, EXOC3L2, EXOSC2, EXT1, EYA2, F2RL3, FAABTP, FADD, FAF2,
FAIM2, FAM111A, FAM120A, FAM133B, FAM162B, FAM32A, FAM76B, FAM89B, FAN1, FANCD2, FARSA, FASTKD4, FASTKD5, FBF1, FBLIM1, FBLN5, FBP1, FBXL14, FBXL15, FBXO22, FBXO6, FBXW11, FBXW2, FCGR2A, FCGR3A,
FCHO2, FCN1, FCN3, FDFT1, FDX1, FDXR, FEN1, FERMT2, FERMT3, FGF10, FGF13, FGF18, FGF21, FGF5, FGFBP1, FGFBP2, FGFR1, FHL1, FKBP1A, FKBP7, FKBP9, FKBPL, FLCN, FLNC, FLOT1,
FMO2, FMO3, FNBP1L, FNDC3B, FNIP1, FNTA, FOLH1, FOS, FOSL2, FOXA1, FOXA2, FOXB1, FOXF1, FOXF2, FOXJ1, FOXJ2, FOXJ3, FOXK1, FOXM1, FOXP1, FOXP4, FOXQ1, FOXRED1, FPGS, FRAT1,
FRAT2, FSCN1, FSTL4, FTO, FUBP3, FURIN, FUS, FUT3, FUT7, FUT8, FUZ, FXYD1, FXYD3, FXYD6, FYCO1, FZD1, FZD10, FZD2, FZD4, FZD6, FZD7, G0S2, G3BP2, G6PD, GABRP,
GADD45A, GADD45B, GADD45G, GADD45GIP1, GAGE2D, GALK1, GALNT12, GALNT3, GAPDH, GAREM1, GAS6, GATA4, GATAD2B, GATD3, GBGT1, GCAT, GCK, GCNA, GCNT1, GCNT2, GCOM1, GDI1, GEMIN8, GET4, GFI1,
GFOD2, GFRA3, GFUS, GGACT, GGCT, GGT1, GGTLC1, GIMAP1, GIMAP2, GIMAP4, GIMAP5, GIPC1, GIT1, GJD3, GLA, GLB1L3, GLI4, GLIS1, GLYATL1, GLYCTK, GMFG, GMNN, GMPR2, GNA15, GNB1L,
GNG10, GNG11, GNL3L, GNPAT, GOLT1B, GOPC, GORASP1, GOSR2, GOT1, GP1BA, GP5, GPA33, GPAA1, GPATCH2, GPC1, GPHRA, GPHRB, GPKOW, GPN3, GPR132, GPR162, GPR173, GPR20, GPR4, GPR68,
GPR87, GPRASP2, GPRC5A, GPSM3, GPT2, GPX3, GPX4, GRAP2, GRB2, GRB7, GRINA, GRN, GRP, GRPR, GRSF1, GSDMB, GSPT1, GSR, GSS, GSTA2, GSTM4, GSTT1, GSTT2, GSTT2B, GTF2A2,
GTF2H1, GUCY1B1, GUF1, GUK1, GUSB, GYPA, GYPE, H1-10, H2AC20, H2AC7, H2AX, H2BC10, H2BC21, H2BC4, H2BC6, H2BC7, H2BC8, H3-4, HACL1, HADH, HARS1, HAT1, HAUS3, HAVCR2, HAX1,
HBA1, HBA2, HBE1, HBG1, HBG2, HCFC2, HCST, HDAC1, HDAC8, HDDC2, HDHD2, HDX, HECTD4, HECW2, HEXIM1, HEY1, HEY2, HGF, HHAT, HHIPL2, HIBADH, HIGD1A, HIKESHI, HILPDA, HINFP,
HLA-DOA, HLA-F, HMBS, HMCES, HMGCS1, HMGN3, HMOX2, HNRNPA0, HNRNPA1, HNRNPD, HNRNPDL, HNRNPF, HNRNPK, HOMER2, HOXB6, HOXB7, HOXC6, HOXD3, HRAS, HRH1, HSD17B10, HSD17B4, HSD17B6, HSPA6, HSPB1,
HSPBAP1, HSPBP1, HSPD1, HTR1A, HTR2A, HTR3A, HTR3C, HUNK, HVCN1, HYAL1, HYDIN, ICAM1, ICAM3, ICAM4, ID1, ID2, IDH1, IDH3B, IDO1, IFI44, IFITM2, IFNAR1, IFNGR2, IFT122, IFT172,
IFT22, IFT46, IFT57, IFT70B, IGSF6, IHH, IK, IKBKB, IKBKG, IL13RA2, IL15, IL17C, IL17RB, IL17RE, IL1A, IL1B, IL24, IL27, IL2RB, IL36B, IL37, IL3RA, IL6, ILF2, IMPACT,
INCENP, ING2, ING3, ING4, INMT, INPP5D, INTS10, INTS3, INTS6, IP6K2, IPO5, IRF2BP1, IRF2BP2, IRF8, IRX1, IRX2, ISY1, ITGA2B, ITGA9, ITGB4, ITLN1, ITPA, ITSN1, JAM2, JHY,
JTB, JUP, KANK2, KANSL1L, KAT6B, KATNBL1, KBTBD8, KCNA10, KCND3, KCNE4, KCNJ5, KCNJ5-AS1, KCNJ8, KCNK13, KCNK17, KCNK2, KCNRG, KCTD14, KCTD6, KDELR1, KDM8, KHK, KIAA0319L, KIF11, KIF14,
KIF16B, KIF20B, KIF22, KIF7, KIFBP, KLF1, KLF13, KLF2, KLF4, KLF6, KLF9, KLHDC3, KLHL21, KLK14, KLRC4, KMT2A, KPNA1, KPNA3, KPNA4, KPNA5, KRABD1, KRAS, KRI1, KRT6A, KRT6B,
KRT6C, KRT8, KRT81, KRTCAP3, KTN1, KXD1, LAMA4, LAMP3, LAMTOR2, LAMTOR3, LANCL3, LAP3, LAPTM4B, LARGE1, LARP1B, LAS1L, LCMT1, LCN1, LCOR, LDB2, LDLRAD1, LEAP2, LENG9, LETMD1, LGALS1,
LGALS3BP, LGALS8, LHFPL6, LILRA2, LILRA3, LIMK1, LIMK2, LIMS2, LIPH, LIPT1, LLGL2, LMBR1, LMNA, LMO4, LONRF3, LOX, LOXL1, LPAR2, LPXN, LRFN3, LRFN4, LRG1, LRP10, LRP1B, LRP8,
LRR1, LRRC18, LRRC25, LRRC8A, LRRC8E, LRRTM2, LSM4, LTA4H, LTAP1, LTB4R, LTBR, LTC4S, LTF, LUC7L, LUM, LUZP6, MACC1, MACROD2, MAD2L1, MAD2L1BP, MAD2L1P1, MAEA, MAF1, MAFG, MAGED2,
MAGEF1, MAGEH1, MAL, MAN1B1, MAN2B1, MANBAL, MAP1B, MAP1LC3B, MAP1S, MAP3K19, MAP3K5, MAP3K7, MAP6D1, MAPK1, MAPK13, MAPKAP1, MARCHF9, MARCO, MARVELD2, MARVELD3, MAST4, MAT2A, MAVS, MAX, MBD4,
MBNL3, MBOAT2, MBOAT7, MBP, MC1R, MCM2, MCM7, MCMDC2, MCTP2, MCUR1, MDH2, MECOM, MED19, MED25, MED28, MED29, MED6, MEDAG, MEF2B, MESP1, METTL14, METTL17, METTL22, METTL3, METTL4,
METTL6, MEX3C, MFSD1, MGAT4B, MGLL, MGST2, MGST3, MIB1, MIB2, MIER1, MIER2, MIF, MIMS2, MIOS, MIR1244-1, MISO1, MKLN1, MLEC, MLF2, MLLT11, MLYCD, MMAB, MMACHC, MMP13, MMP14,
MMP15, MMP28, MMP3, MMP8, MOB3C, MOCOS, MORF4, MPDU1, MPHOSPH6, MPP1, MPPE1, MPZL2, MRAS, MRPL16, MRPL27, MRPL28, MRPL4, MRPL40, MRPL9, MRPS2, MRPS21, MRPS24, MRPS25, MRPS27, MRPS33,
MRRF, MRS2, MRTO4, MS4A2, MS4A3, MS4A8, MSLN, MSRA, MT1E, MTARC2, MTFR1, MTHFD2L, MTHFR, MTMR4, MTNAP1, MTRFR, MTRR, MTUS1, MUC1, MUC4, MUC5B, MUC7, MUL1, MVP, MXD1,
MXD3, MXD4, MXI1, MYD88, MYH14, MYL6, MYLK, MYNN, MYOF, N4BP2, NAA10, NAA20, NAALAD2, NABP2, NAGA, NAMPT, NANS, NAPA, NAPG, NAPSA, NARF, NASP, NAT1, NAT9, NBL1,
NCAPH2, NCK2, NCOA3, NCOA7, NDFIP1, NDFIP2, NDNF, NDRG1, NDST1, NDUFA5, NDUFA7, NDUFAF3, NDUFB2, NDUFB3, NDUFB8, NDUFS6, NDUFV2, NECAP1, NEDD9, NEIL1, NELFB, NF2, NFE2, NFE2L2, NFKBIB,
NFKBIZ, NGRN, NHERF2, NICN1, NIFK, NINJ1, NIPSNAP1, NIPSNAP2, NKIRAS1, NKX2-1, NKX2-5, NKX3-1, NLE1, NLGN4X, NLRC4, NLRP2, NME1, NME7, NMNAT2, NOL11, NOL4, NOLC1, NOMO1, NOP16, NOP9,
NOS2, NOX4, NPAS2, NPEPPS, NR0B1, NR2F1, NR2F6, NRAS, NRG2, NSMCE3, NSUN2, NSUN5, NT5C, NT5C3A, NT5C3B, NTHL1, NTN4, NTNG1, NUCB1, NUDC, NUDT16L1, NUDT6, NUF2, NUMA1, NUP62CL,
NUP88, NUP98, NUSAP1, NUTF2, NXF1, NXN, NXT1, OARD1, OCLN, ODAD1, ODAM, ODR4, OGFRL1, OIT3, OLR1, OPA3, OPALIN, OPHN1, OR51E1, OR9Q1, ORAI3, OSBPL2, OSBPL6, OSM, OTUB2,
OXA1L, OXT, P2RX5, P2RY1, P2RY2, P3H2, P4HA2, P4HB, P4HTM, PA2G4, PAAF1, PABPC1, PAEP, PAFAH1B2, PAFAH1B3, PAICS, PAM, PARD3, PARK7, PARL, PARVG, PAX6, PAX9, PAXBP1, PBLD,
PBX2, PC, PCBP2, PCBP3, PCBP4, PCDH20, PCDHA4, PCDHA5, PCDHB13, PCDHGA1, PCED1B, PCM1, PCNA, PCSK2, PCSK7, PCYOX1, PCYOX1L, PDCD1LG2, PDCD2, PDCD2L, PDCD5, PDE10A, PDE5A, PDGFB, PDGFC,
PDGFRA, PDGFRL, PDHB, PDIA3, PDIA4, PDIA5, PDK2, PDLIM3, PDLIM4, PDXDC1, PDXP, PEAK1, PEBP1, PEBP4, PEDS1, PEDS1-UBE2V1, PELI2, PELI3, PELP1, PEX10, PEX11A, PEX16, PEX19, PFKL, PFN1,
PFN2, PGAM2, PGBD5, PGD, PHB1, PHC1, PHF13, PHGDH, PHLDB2, PHOSPHO2, PHPT1, PHYHD1, PI16, PI3, PIAS4, PIGC, PIGG, PIGH, PIGO, PIGS, PIGV, PIK3C2A, PIK3CA, PILRA, PIMREG,
PIN1, PINX1, PIP4K2B, PIP4P1, PITHD1, PITRM1, PITX2, PKM, PLA2G10, PLA2G1B, PLA2G2F, PLA2G4E, PLAAT4, PLAGL1, PLAT, PLAU, PLAUR, PLD3, PLEKHA5, PLEKHA8P1, PLEKHB1, PLEKHB2, PLEKHG3, PLEKHG5, PLEKHG7,
PLK1, PLK4, PLPP1, PLPP5, PLRG1, PNLIP, PNMT, PNO1, PNPLA4, PNRC2, POLA2, POLD2, POLE3, POLL, POLR1E, POLR2D, POLR2E, POLR2J2, POLR2J3, POLR3D, POP4, POPDC1, POR, POU2F1, POU5F1,
PPA2, PPIE, PPM1A, PPME1, PPOX, PPP1CA, PPP1CB, PPP1R16A, PPP1R3D, PPP2CA, PPP2R2A, PPP2R3A, PQBP1, PRCC, PRCP, PRDX2, PRDX3, PRDX5, PREB, PRKAB1, PRKCH, PRKCSH, PRKDC, PRKG1, PRKRIP1,
PRKY, PRMT1, PRORP, PRP4K, PRPF38B, PRPSAP1, PRRC2B, PSAT1, PSMA2, PSMA4, PSMA7, PSMB1, PSMB7, PSMC1, PSMC3, PSMC4, PSMC5, PSMD10, PSMD11, PSMD13, PSMD14, PSMD2, PSMD3, PSMD4, PSMD7,
PSME1, PSME3, PTBP1, PTBP2, PTCD3, PTCH1, PTEN, PTGER3, PTGER4, PTGES2, PTGES3, PTGIR, PTGS1, PTGS2, PTH1R, PTP4A1, PTP4A3, PTPN14, PTPN20, PTTG1IP, PUF60, PUM2, PURB, PURG, PUS1,
PUS3, PXMP4, PYCR3, PYGB, PYHIN1, QARS, QPCT, QSOX1, RAB11FIP1, RAB18, RAB20, RAB31, RAB3A, RAB3B, RAB3C, RAB40A, RAB43, RAB5C, RAB7A, RAB8B, RABEPK, RABGGTA, RACK1, RAD51B, RADIL,
RAI2, RALA, RALB, RALGAPB, RAMP1, RAMP3, RANGRF, RARG, RASAL1, RASSF8, RBBP5, RBBP6, RBCK1, RBFA, RBKS, RBM10, RBM14, RBM18, RBM34, RBM4, RBM42, RBM47, RBM48, RBM6, RBM7,
RBMS2, RBMX2, RBX1, RCAN1, RCAN3, RCN2, RCN3, RDH14, REC8, RECK, RECQL, REEP2, RENBP, RETREG1, RFC4, RFESD, RGL3, RGP1, RGS12, RGS13, RGS16, RGS17, RHOQ, RHOT1, RIBC2,
RILP, RIN1, RIOK1, RIPK4, RMC1, RMI2, RNASEH1, RND1, RNF123, RNF128, RNF135, RNF141, RNF170, RNF183, RNF185, RNF213, RNF5, RNPEP, RPA1, RPA2, RPA3, RPL13A, RPL15, RPL17, RPL18,
RPL19, RPL26L1, RPL3, RPL32, RPL35, RPL36, RPL36A, RPL36AL, RPL37, RPL37A, RPL5, RPL6, RPL7, RPL7A, RPLP0, RPRM, RPS11, RPS15A, RPS17, RPS27A, RPS6KL1, RPS7, RPSA, RPUSD1, RPUSD2,
RPUSD4, RRP1, RRS1, RSL1D1, RSL24D1, RSPO2, RTCB, RTKN2, RTN1, RTN2, RTN4R, RUNDC3A, RUSC1, RUVBL1, RUVBL2, S100A11, S100A12, S100A3, S100A9, S1PR1, SACK1D, SAE1, SAMD1, SAMD8, SAP30L,
SAR1A, SAT1, SAT2, SATB1, SC5D, SCAF1, SCFD2, SCG3, SCGB1A1, SCGB3A2, SCGN, SCLT1, SCNN1A, SCNN1B, SCNN1D, SCNN1G, SCOC, SCRIB, SCRN2, SCRN3, SCTR, SDC2, SDC4, SDCCAG8, SDF2,
SDF2L1, SDHAF2, SDHD, SDS, SDSL, SEBOX, SEC14L1, SEC16A, SEC61G, SELENBP1, SELENOM, SELENON, SEPTIN5, SEPTIN7, SERBP1, SERF1A, SERF1B, SERF2, SERINC4, SERPINA6, SERPINB1, SERPINB3, SERPINE1, SERPINF1, SESN1,
SESN3, SETD3, SETD4, SF3A2, SF3A3, SF3B2, SF3B3, SFI1, SFN, SFR1, SFRP1, SFTPA1, SFTPA2, SFTPB, SFTPC, SFTPD, SFXN1, SGCD, SGMS1, SGO1, SGTA, SH2D1A, SH2D1B, SH2D2A, SH3BGRL3,
SH3D19, SH3GLB1, SHH, SHISA2, SHISA5, SIGIRR, SIK1, SIN3A, SINHCAF, SIRPG, SIRT2, SIRT3, SIRT6, SKA2, SKAP2, SKIC3, SKP1, SLAMF7, SLC12A8, SLC16A11, SLC16A14, SLC16A4, SLC17A8, SLC22A5, SLC24A1,
SLC25A19, SLC25A22, SLC25A25, SLC25A3, SLC25A43, SLC25A6, SLC26A1, SLC26A3, SLC26A6, SLC27A3, SLC27A4, SLC2A9, SLC30A8, SLC30A9, SLC31A1, SLC34A2, SLC35A1, SLC35B2, SLC35D2, SLC37A4, SLC39A1, SLC39A12, SLC39A4, SLC3A2, SLC41A3,
SLC43A3, SLC44A1, SLC46A2, SLC4A9, SLC5A9, SLC6A2, SLC6A4, SLC7A3, SLC9B2, SLFNL1, SLIT2, SLK, SLX1A, SMAD7, SMARCA1, SMARCA4, SMARCAL1, SMIM19, SMIM7, SMN1, SMN2, SMO, SMOC1, SMOX, SMPD4,
SMU1, SNAI3, SNAP47, SNAPC2, SNAPIN, SNCB, SNED1, SNRNP25, SNRNP35, SNRPA, SNRPD2, SNRPD3, SNRPE, SNTB1, SNU13, SNX11, SNX24, SNX27, SNX8, SOCS2, SOD2, SOX2, SP2, SP3, SPAG17,
SPAG5, SPARCL1, SPATA13, SPCS2, SPEF2, SPIN2A, SPMIP6, SPOCK3, SPTAN1, SPTSSB, SQOR, SRC, SRF, SRGN, SRM, SRPRA, SRSF2, SRXN1, SSH2, SSPN, SSR2, SSRP1, ST3GAL2, ST6GALNAC4, ST8SIA4,
STARD3, STAT2, STBD1, STC1, STEAP4, STING1, STIP1, STK11, STK38L, STMN1, STOML1, STOML2, STOML3, STPG1, STT3A, STX1A, STX4, STX8, STXBP2, STXBP3, STYX, SUB1, SUCLG1, SUFU, SULF2,
SULT1A3, SULT1A4, SULT1C2, SULT1C4, SULT1E1, SUMO2, SUPT16H, SUPT6H, SURF2, SURF4, SURF6, SUV39H1, SVBP, SYF2, SYMPK, SYNCRIP, SYNGR2, SYPL1, SYT17, SYTL1, SYTL2, SZT2, TAAR1, TACR1, TACR2,
TAF11, TAF12, TAF1C, TAF7L, TAGAP, TALDO1, TAPT1, TARS1, TARS2, TARS3, TBC1D20, TBC1D22A, TBC1D22B, TBC1D31, TBCC, TBL3, TBPL1, TBX5, TBXA2R, TBXAS1, TBXT, TCF7L1, TCIM, TCIRG1, TCTN3,
TEAD3, TENT4A, TERF2IP, TEX101, TFB1M, TFB2M, TFEB, TFF3, TGFB2, TGM6, THBD, THBS3, THEM5, THOC6, THOP1, THTPA, THUMPD1, TIAL1, TICAM1, TICAM2, TICRR, TIE1, TIGD3, TIMM17A, TIMM22,
TIMM8B, TIPE1, TIPRL, TLCD3A, TLE6, TLR2, TLR3, TLR4, TM4SF1, TMC3, TMCO6, TMED3, TMED4, TMEM101, TMEM116, TMEM139, TMEM14A, TMEM160, TMEM165, TMEM167A, TMEM176A, TMEM176B, TMEM18, TMEM184B, TMEM184C,
TMEM203, TMEM204, TMEM212, TMEM219, TMEM222, TMEM223, TMEM268, TMEM50B, TMEM52B, TMEM59, TMEM69, TMEM71, TMEM92, TMPO, TMPRSS13, TMPRSS3, TNFAIP1, TNFAIP6, TNFRSF10D, TNFRSF11B, TNFRSF25, TNFRSF6B, TNFSF11, TNFSF9, TNIP1,
TNNT3, TOMM40, TOP1MT, TOPORS, TOX4, TP53, TP53I3, TP53INP1, TPD52, TPD52L1, TPGS2, TPSAB1, TPSB2, TPT1, TPX2, TRA2B, TRABD2A, TRAF3IP3, TRAF4, TRAIP, TRAPPC12, TRAPPC2, TRAPPC4, TRAPPC6A, TRAPPC9,
TRARG1, TREM1, TRH, TRHDE, TRIM13, TRIM22, TRIM35, TRIM38, TRIM41, TRIM47, TRIM58, TRIM7, TRIM74, TRIP10, TRIP13, TRIP4, TRIT1, TRMO, TRMU, TRPA1, TRPM6, TRPT1, TSC22D1, TSC22D4, TSN,
TSPAN32, TSPAN4, TSPAN6, TSPEAR, TSPYL2, TSR3, TTC17, TTLL7, TUBA4A, TUBB, TUBB4B, TUBG2, TUBGCP4, TUFM, TWF1, TWF2, TWIST1, TWSG1, TXNDC16, TXNDC5, TXNL1, TXNL4A, TXNRD1, TYMP, TYSND1,
U2AF1, U2SURP, UBA52, UBAC1, UBB, UBC, UBE2E3, UBE2G2, UBE2I, UBE2N, UBE2T, UBE3B, UBE3C, UBIAD1, UBL4A, UBLCP1, UBOX5, UBQLN1, UBQLN2, UBR4, UCHL1, UCHL3, UCHL5, UCK2, UCP2,
UGT2A1, UNC45A, UNC50, UNC5B, UNC5C, UQCC6, UQCR11, UQCRC2, UQCRFS1, UQCRH, USE1, USP15, USP21, USP30, USP5, USP54, USP8, UVSSA, VAC14, VAMP5, VAMP8, VAPA, VASN, VASP, VBP1,
VCAN, VCPIP1, VDAC1, VEGFA, VEGFD, VGLL4, VILL, VIPR1, VIRMA, VKORC1, VOPP1, VPS16, VPS18, VPS26B, VPS28, VPS29, VPS33A, VPS35, VPS39, VPS50, VRK1, VTI1A, VWF, WASHC2C, WASHC4,
WASHC5, WBP1, WDR18, WDR19, WDR26, WDR4, WDR45, WDR46, WDR5, WDR77, WFIKKN1, WLS, WNT2, WRAP73, WTAP, WWC2, WWOX, WWP1, XAB2, XPA, XPNPEP2, XPNPEP3, XPO7, XRCC6, XYLB,
YAP1, YARS1, YBX3, YIF1B, YIPF1, YIPF3, YJU2B, YPEL2, YTHDF2, YTHDF3, YY1AP1, YY2, ZBBX, ZBED5, ZBED8, ZBTB12, ZBTB14, ZBTB33, ZBTB7A, ZC2HC1C, ZC3H7B, ZCCHC4, ZCRB1, ZDHHC13, ZDHHC17,
ZFAND1, ZFAND5, ZFHX3, ZFP62, ZFR, ZFTRAF1, ZFYVE16, ZFYVE19, ZG16B, ZKSCAN1, ZMAT5, ZMYND10, ZNF12, ZNF133, ZNF136, ZNF14, ZNF174, ZNF181, ZNF19, ZNF207, ZNF222, ZNF226, ZNF24, ZNF253, ZNF263,
ZNF296, ZNF317, ZNF337, ZNF34, ZNF343, ZNF365, ZNF37A, ZNF394, ZNF408, ZNF410, ZNF438, ZNF444, ZNF460, ZNF496, ZNF500, ZNF514, ZNF518A, ZNF528, ZNF557, ZNF573, ZNF576, ZNF589, ZNF593, ZNF598, ZNF626,
ZNF641, ZNF649, ZNF667, ZNF671, ZNF689, ZNF692, ZNF695, ZNF75D, ZNF773, ZNF777, ZNF782, ZNF787, ZNF79, ZNF839, ZNF84, ZNF841, ZNF85, ZNRF1, ZP3, ZSCAN1, ZSCAN25

Gene list: lung
One of the usually paired compound saccular thoracic organs that constitute the basic respiratory organ of air-breathing vertebrates. (BRENDA Tissue and Enzyme Source Ontology, BTO_0000763)
